Organism: Mus musculus
Source: Gene Ontology annotations
Aspect: biological process
Evidence codes: IEA electronic annotation; IMP mutant phenotype; ISO sequence orthology; ISS sequence or structural similarity

Genes annotated directly (5):
- Rab7 (RAB7, member RAS oncogene family): involved in, ISO
- Pex26 (peroxisomal biogenesis factor 26): involved in, ISS; IEA; ISO
- Stxbp3 (syntaxin binding protein 3): acts upstream of or within, IMP PMID:19188424
- Snx3 (sorting nexin 3): involved in, ISS; ISO
- Pex16 (peroxisomal biogenesis factor 16): involved in, IEA; ISO

GO term: protein to membrane docking
The initial attachment of a protein to a target membrane, mediated by a proteins protruding from the target membrane. Docking requires only that the proteins come close enough to interact and adhere.
Identifier: GO:0022615
Synonyms: protein-membrane docking
Parent terms: is a membrane docking
